GO term: telomere maintenance via telomere lengthening
Species: Candida albicans SC5314
Database: Gene Ontology annotations
Description: Any process that contributes to the maintenance of proper telomeric length and structure by affecting and monitoring the activity of telomeric proteins and lengthening the telomeric DNA.
Identifier: GO:0010833
Parent terms: is a telomere maintenance
Child terms with annotated genes: telomere maintenance via telomerase (6)
Aspect: biological process
Evidence codes: IBA biological aspect of ancestor; IDA direct assay

Genes annotated directly (2):
- CDC13 (Cdc13p): acts upstream of or within, IDA PMID:22025677
- TBF1 (Tbf1p): involved in, IBA

Further genes annotated to more specific terms (6):
TERT RFA1 CR_05370W_A RAD50 EST1 EST3
